# FASN

Organism: Homo sapiens
Source: miEAA, NPInter mature

microRNAs (17):
hsa-miR-877-3p, hsa-miR-942-5p, hsa-miR-615-3p, hsa-miR-744-3p, hsa-miR-130b-3p, hsa-miR-665, hsa-miR-193b-3p, hsa-miR-551b-3p, hsa-miR-331-3p, hsa-miR-1268a, hsa-miR-324-3p, hsa-miR-186-3p, hsa-miR-27b-3p, hsa-miR-93-3p, hsa-miR-27a-3p, hsa-miR-10b-3p, hsa-miR-326
